Phenotype: pharynx disorganized
Species: Caenorhabditis elegans
Database: WormBase phenotype annotations
Description: The components of the feeding organ fail to be arranged in the same manner as control animals.
Identifier: WBPhenotype:0000490
Parent terms: is a pharyngeal development variant

Genes whose perturbation gives this phenotype (6):
- ten-1 (EGF-like domain-containing protein;Teneurin-1;Tox-GHH domain-containing protein): (allele) WBPaper00032026
- gex-2 (Cytoplasmic FMR1-interacting protein homolog): (RNAi) WBPaper00032282
- emb-4 (AAA_12 domain-containing protein;DNA2/NAM7 helicase-like C-terminal domain-containing protein;Intron-binding protein aquarius): (allele) WBPaper00034727
- ceh-51 (Homeobox protein ceh-51): (allele) WBPaper00034727
- arx-2 (Actin-related protein 2): (RNAi) WBPaper00032282
- abi-1 (SH3 domain-containing protein): (RNAi) WBPaper00032282
